Disease: pneumonia
Species: Rattus norvegicus
Database: Rat Genome Database disease ontology annotations
Description: A lung disease that involves lung parenchyma or alveolar inflammation and abnormal alveolar filling with fluid (consolidation and exudation). It results from a variety of causes including infection with bacteria, viruses, fungi or parasites, and chemical or physical injury to the lungs. It is accompanied by fever, chills, cough, and difficulty in breathing.
Identifier: DOID:552
Synonyms: acute pneumonia; Experimental Lung Inflammation; experimental lung inflammations; Lobar Pneumonia; Lobar Pneumonias; Lung Inflammation
Parent terms: is a lung disease; is a Inflammation; is a Respiratory Tract Infections
Child terms with annotated genes: viral pneumonia (26); pneumocystosis (15); bronchopneumonia (3); pleuropneumonia (1); idiopathic interstitial pneumonia (11); toxic pneumonitis (12); bacterial pneumonia (164); Pneumonia, Ventilator-Associated (1)
Evidence codes: IDA direct assay; IEP expression pattern; IMP mutant phenotype; ISO sequence orthology

Genes annotated directly (164):
- Abcf1: ISO from CTD PMID:21625544
- Abo: severity, ISO PMID:4375858
- Ace: ISO PMID:17727310; ISO PMID:20051911 | disease progression, ISO PMID:19455553
- Adora1: ISO PMID:15630442
- Adora2a: ISO PMID:17601796; ISO PMID:18703794; ISO PMID:20798237
- Adrb2: IDA PMID:19925785
- Agt (angiotensinogen): ISO from CTD PMID:28960804
- Ahr: ISO from CTD PMID:23337360
- Alb: disease progression, ISO PMID:23286966
- Arid1b: ISO from ClinVar PMID:23929686
- Asxl3: ISO from ClinVar PMID:25741868
- Bdkrb2: ISO PMID:15021973
- C3 (complement C3): IDA PMID:10886251
- C3ar1: ISO PMID:17079327
- C5: ISO PMID:17079327; ISO PMID:3631740
- Casp1: ISO from CTD PMID:21625544
- Ccl11: IEP PMID:11290805; IMP PMID:10595930; ISO from CTD PMID:21625544
- Ccl12: ISO from CTD PMID:21625544
- Ccl17: IEP PMID:15993846; ISO from CTD PMID:21625544
- Ccl19: ISO from CTD PMID:21625544
- Ccl2: ISO PMID:19648283; ISO from CTD PMID:21625544 | treatment, IEP PMID:24790141
- Ccl20 (C-C motif chemokine ligand 20): ISO from CTD PMID:21625544
- Ccl22: IEP PMID:15993846
- Ccl24: ISO from CTD PMID:21625544
- Ccl3: ISO PMID:32407669
- Ccl4: ISO from CTD PMID:21625544
- Ccl7: ISO PMID:15191918; ISO from CTD PMID:21625544
- Ccl9: ISO from CTD PMID:21625544
- Ccr1: ISO PMID:20870892; ISO from CTD PMID:21625544
- Ccr2: ISO PMID:14615370; ISO PMID:17284325; ISO from CTD PMID:21625544
- Ccr3: ISO PMID:19762220
- Ccr5: ISO PMID:15546955
- Ccr6: ISO from CTD PMID:21625544
- Ccr7: ISO PMID:16394278
- Ccr9: ISO from CTD PMID:21625544
- Cd14 (CD14 molecule): ISO PMID:20302606
- Cd163: ISO PMID:26339412
- Cd40lg: ISO from CTD PMID:21625544
- Cd68: treatment, IEP PMID:24790141
- Cftr: ISO from ClinVar PMID:10639207
- Crebbp: ISO from ClinVar PMID:25741868
- Crhr2: ISO PMID:16855006
- Crp: disease progression, ISO PMID:21439658 | severity, ISO PMID:21258955
- Csf2: ISO from CTD PMID:11732872; ISO PMID:19633061
- Csf3r (colony stimulating factor 3 receptor): ISO PMID:32407669
- Csk: ISO PMID:14975240
- Ctla4: ISO from ClinVar PMID:25741868
- Cx3cl1: ISO from CTD PMID:21625544
- Cxcl1: IEP PMID:20728373; ISO from CTD PMID:21625544 | treatment, IEP PMID:24790141
- Cxcl10: ISO PMID:14979941; ISO PMID:15265940
- Cxcl15: ISO from CTD PMID:21625544
- Cxcl2: IEP PMID:20728373; ISO PMID:18367723 | treatment, IEP PMID:24790141
- Cxcl3: ISO from CTD PMID:21625544 | treatment, IEP PMID:24790141
- Cxcl6: ISO PMID:18410262
- Cxcl9: ISO PMID:15265940; ISO PMID:17052299; ISO from CTD PMID:21625544
- Cxcr2: ISO from CTD PMID:21625544
- Cxcr3: ISO PMID:14979941; ISO PMID:15265940; ISO from CTD PMID:21625544
- Cybb: ISO from ClinVar PMID:25741868
- Cyp1a1: susceptibility, ISO PMID:15928955
- Cyp2e1: ISO PMID:14698565; ISO PMID:15928955
- Defb1: ISO PMID:17000097
- Dnah5: ISO from ClinVar PMID:25741868
- Dock8: ISO from ClinVar PMID:14722525
- Edn1: severity, ISO PMID:20529344
- Egf: resistance, ISO PMID:21701422
- Egr1: ISO from CTD PMID:29787794
- Eif2s3 (eukaryotic translation initiation factor 2 subunit gamma): ISO from ClinVar PMID:25741868
- F3 (coagulation factor III, tissue factor): disease progression, ISO PMID:35597450
- Fcgr1a: disease progression, ISO PMID:27240938
- Fcgr3a: treatment, ISO PMID:20423913
- Foxp1 (forkhead box P1): ISO from ClinVar PMID:34109629
- Fto: susceptibility, ISO PMID:27118560
- Ghsr: ISO from ClinVar PMID:14715843
- Grp: ISO PMID:30146822
- Hbb-b1: severity, ISO PMID:38296292
- Hdc: ISO PMID:14556983
- Hmox1: ISO from CTD PMID:16582079 | susceptibility, ISO PMID:16582079
- Icam1: treatment, IEP PMID:22882462
- Ifnar1: ISO PMID:18566423 | resistance, ISO PMID:18566423
- Ifng: ISO from CTD PMID:21625544
- Ikbkb: ISO from CTD PMID:31095431 | treatment, IMP PMID:20080200
- Ikbkg: ISO from ClinVar PMID:25741868
- Il10 (interleukin 10): disease progression, ISO PMID:20595152
- Il13: ISO PMID:19695190; ISO from CTD PMID:21625544
- Il13ra2: ISO PMID:15161635
- Il17a: ISO PMID:20498020; ISO from CTD PMID:21625544; ISO PMID:22848348
- Il18: IEP PMID:11739527; ISO PMID:15955140; ISO PMID:16052682; 2 more
- Il1a: IEP PMID:8806881
- Il1b: IEP PMID:20476872; ISO PMID:19825784; ISO PMID:19901996; 3 more | treatment, ISO PMID:37446875
- Il1r1: ISO from CTD PMID:21625544
- Il1r2 (interleukin 1 receptor type 2): ISO from CTD PMID:21625544
- Il1rn: IEP PMID:1385928; ISO PMID:16369129; ISO PMID:17569781 | disease progression, ISO PMID:18838927
- Il27 (interleukin 27): ISO PMID:19124731
- Il2rb: ISO from CTD PMID:21625544
- Il2rg (interleukin 2 receptor subunit gamma): ISO from ClinVar PMID:10794431
- Il33: ISO from CTD PMID:24453940
- Il4: ISO from CTD PMID:21625544
- Il4r: ISO PMID:32407669
- Il5ra: ISO from CTD PMID:21625544
- Il6: ISO from CTD PMID:21625544 | disease progression, ISO PMID:20595152
- Il6st: ISO from CTD PMID:21625544
- Irf5: severity, ISO PMID:29847542
- Itga2: treatment, ISO PMID:11207307
- Itga4: treatment, IMP PMID:8703473
- Itgb2 (integrin subunit beta 2): IMP PMID:10030843; ISO from CTD PMID:21625544
- Itgb3: disease progression, ISO PMID:12746502
- Lcn2: exacerbates, ISO PMID:20633248
- Lias: ISO from CTD PMID:32017981
- Lrba: ISO from ClinVar PMID:22608502
- Ltbp4: ISO from ClinVar PMID:25741868
- Mbl2: ISO PMID:15249448; ISO PMID:18988662
- Mif (macrophage migration inhibitory factor): severity, ISO PMID:19346297
- Mir150: ISO from CTD PMID:29205062
- Mir20a: ISO PMID:29115456
- Mmp9: ISO PMID:18007984
- Mpo: treatment, IEP PMID:24790141
- Muc1: ISO PMID:11802251
- Muc2: treatment, IDA PMID:23590300
- Myd88: ISO from CTD PMID:26882889
- Mylk: ISO from CTD PMID:15863634
- Myo15a: ISO from ClinVar PMID:24033266
- Nfkb1: ISO from ClinVar PMID:25741868
- Nfkbia: susceptibility, ISO PMID:31683054
- Nos2: treatment, IEP PMID:24790141
- Nos3: treatment, IEP PMID:24790141
- Nrp1 (neuropilin 1): treatment, ISO PMID:36373992
- Parp1: ISO from CTD PMID:20561897
- Pf4: ISO from CTD PMID:21625544
- Pomc: ISO from CTD PMID:6254450
- Pprc1: ISO from ClinVar PMID:25741868
- Ptpn11: ISO from ClinVar PMID:11992261
- Reg3b (regenerating family member 3 beta): IDA PMID:12579542
- Rmnd1: ISO from ClinVar PMID:28492532
- Samd9: ISO from ClinVar PMID:25741868
- Scn2a: ISO from ClinVar PMID:25741868
- Serpine1 (serpin family E member 1): ISO PMID:20473240 | disease progression, ISO PMID:19387177
- Setbp1: ISO from ClinVar PMID:21037274
- Sftpa1 (surfactant protein A1): ISO PMID:15967375; ISO PMID:8542113
- Sftpb: ISO PMID:12594064; ISO PMID:15967375; ISO PMID:16024721
- Sftpc (surfactant protein C): ISO PMID:15967375
- Sftpd: ISO PMID:15967375; ISO PMID:17925426; ISO PMID:18266831
- Sirt1 (sirtuin 1): ISO from CTD PMID:24633890
- Slc11a2: IMP PMID:21278260
- Slc12a2: ISO from ClinVar PMID:25741868
- Smpd1: ISO from ClinVar PMID:22796693
- Sod3: ISO PMID:16842247
- Spp1: ISO from CTD PMID:21625544
- Stxbp1: ISO from ClinVar PMID:19557857
- Sucla2: ISO from ClinVar PMID:25741868
- Tbce (tubulin folding cofactor E): ISO from ClinVar PMID:16199547
- Tgfb1: ISO PMID:19965809; ISO from CTD PMID:21625544 | severity, ISO PMID:19181604
- Tlr2: susceptibility, ISO PMID:19011150
- Tlr4: ISO PMID:20357263; ISO from CTD PMID:26882889
- Tmem18: susceptibility, ISO PMID:27118560
- Tnc: ISO PMID:19721293
- Tnf: ISO from CTD PMID:21625544 | treatment, ISO PMID:37446875
- Tnfrsf13b: ISO from ClinVar PMID:16007086
- Tnfrsf1a (TNF receptor superfamily member 1A): ISO from CTD PMID:21625544
- Tnfrsf1b: ISO PMID:18664626; ISO from CTD PMID:21625544 | susceptibility, ISO PMID:20811626
- Tnfsf12: ISO PMID:32407669
- Trpa1: treatment, ISO PMID:37446875
- Ttr (transthyretin): ISO from ClinVar PMID:10211412
- Unc93b1: ISO from ClinVar PMID:38780621
- Vdr: ISO PMID:17224129 | susceptibility, ISO PMID:25367052

Genes annotated directly: ISO from ClinVar (8):
Arid1a, Bcor, Champ1, Csnk2a1, Dyrk1a, Grin2b, Smarcd2, Stat3

Shown not to apply (1):
- Il1rn : no association, ISO PMID:19900796

Further genes annotated to more specific terms (117):
Trem1, Foxp3, Cd274, Mapk3, Lepr, Ifngr1, Ager, Pld4, Upf3b, Chat, Crhr1, Pecam1, Defb4, Gstk1, Pten, Pmp22, Inhba, Tert, Alox5, Klrb1, Dnase1l3, Irak3, Pdcd1, Ace2, Ms4a1,
Il23a, Keap1, F2, Azin1, Lbp, Selp, Ido2, Tlr9, Fgf10, Mc1r, Chi3l1, Cd40, Sting1, Gc, Nod2, Ifngr2, Ripk3, Cd86, Fcer2, Tlr6, Chuk, Atm, Mapk1, Il15, Plac8,
Fn1, Il22ra2, Fgd1, Marco, Htra3, Cat, Mtor, Defb5, Masp2, Slc35a2, Atp1b2, Pik3cd, Ido1, Col3a1, Tlr5, Il17ra, Chit1, Nod1, Tcl1a, Ada, Pgf, Prps1, RT1-Bb, Col6a1, Ncr1,
Il1rl1, Mapk8, Zc3h12a, Prkn, Il22, Lztr1, Aicda, Pdpn, Galc, Il17c, Scgb1a1, Col6a2, Rorc, Cxcl16, Lamp1, Cxcl11, Vcam1, Cd80, Tnfrsf13c, Btk, Cyp2j4, Clec5a, Grk2, Fgfr2, Akt1,
Ctss, Pik3cg, Irf1, Fcgr2a, Irf3, Hp, Spib, Tcf7, Clec4m, Gp1ba, Abcc1, Ccl5, Il17f, Csf3, Flt1, Lep, Il15ra
